PDE4A (Homo sapiens): relations recorded in curated interaction databases

PDE4A interacts with AIP (HPRD) [PMID 12810716]; AKAP6 (BioGRID) [PMID 11296225]; BTF3 (BioGRID) [PMID 33644029]; CAMK2A (IntAct/BioGRID) [PMID 32707033]; CAMK2B (IntAct/BioGRID) [PMID 32707033]; CAMK2D (IntAct/BioGRID) [PMID 32707033]; CAMK2G (IntAct/BioGRID) [PMID 32707033]; CASP6 (IntAct) [PMID 32814053]; CYB561D2 (IntAct/BioGRID) [PMID 32296183]; FKBP6 (IntAct/BioGRID) [PMID 28514442, 33961781]; HNRNPA2B1 (IntAct/BioGRID) [PMID 30021884]; ITPKB (IntAct/BioGRID) [PMID 26496610]; KRT17 (BioGRID) [PMID 29859926]; LAMP2 (IntAct) [PMID 32814053]; LARP7 (BioGRID) [PMID 29845934]; LYN (BioGRID/HPRD) [PMID 10206997]; METAP2 (BioGRID) [PMID 33961781]; NHLH2 (BioGRID) [PMID 33961781]; OSGIN1 (IntAct/BioGRID) [PMID 32296183]; PDE4D (BioGRID) [PMID 33961781]; PFKFB1 (IntAct/BioGRID) [PMID 32296183]; PIAS4 (BioGRID) [PMID 20196770]; PRKAR2A (BioGRID) [PMID 11296225]; PRPF40A (IntAct) [PMID 32814053]; SH3GLB1 (IntAct) [PMID 32814053].
PDE4A interacts with SQSTM1 (BioGRID) [PMID 20600853]; TOP3B (BioGRID) [PMID 35748872]; TRIM25 (BioGRID) [PMID 29117863]; VEGFB (BioGRID) [PMID 33961781].